Compound: AFATINIB
Species: Homo sapiens
Database: DGIdb

Targets (17):
- PTEN (phosphatase and tensin homolog): JAX-CKB
- ROS1 (ROS proto-oncogene 1, receptor tyrosine kinase): JAX-CKB
- DVL2 (dishevelled segment polarity protein 2): PharmGKB
- EML4 (EMAP like 4): JAX-CKB
- KRAS (KRas proto-oncogene, GTPase): CIViC
- NUP62 (nucleoporin 62): PharmGKB
- PIK3CA (phosphatidylinositol-4,5-bisphosphate 3-kinase catalytic subunit alpha): JAX-CKB
- ERBB4 (erb-b2 receptor tyrosine kinase 4): CGI, CIViC
- ERBB3 (erb-b2 receptor tyrosine kinase 3): CGI, CIViC
- KEAP1 (kelch like ECH associated protein 1): JAX-CKB
- ALK (ALK receptor tyrosine kinase): JAX-CKB
- EGFR (epidermal growth factor receptor): inhibitor; CGI, CIViC, COSMIC, CancerCommons, DTC, DoCM, FDA, GuideToPharmacology, MyCancerGenome, MyCancerGenomeClinicalTrial, OncoKB, TALC, TTD, TdgClinicalTrial
- NRG1 (neuregulin 1): CGI, CIViC
- BRAF (B-Raf proto-oncogene, serine/threonine kinase): JAX-CKB
- UHRF1 (ubiquitin like with PHD and ring finger domains 1): PharmGKB
- ERBB2 (erb-b2 receptor tyrosine kinase 2): inhibitor; CGI, CIViC, GuideToPharmacology, MyCancerGenome, MyCancerGenomeClinicalTrial, TALC, TTD, TdgClinicalTrial
- ARF1 (ARF GTPase 1): PharmGKB
